Neutrophil, Blood
Mus musculus, CellMarker 2.0

Cell Ontology: CL:0000775
Papers: Dynamics of the inflammatory response after murine spinal cord injury revealed by flow cytometry. Journal of neuroscience research 2008 (PMID 18438914) | Comparative aspects of murine proteinase 3. Rheumatology international 2010 (PMID 21120490) | Soluble PD-L1 improved direct ARDS by reducing monocyte-derived macrophages. JCI insight 2019 (PMID 31829999) | A road map from single-cell transcriptome to patient classification for the immune response to trauma. JCI insight 2020 (PMID 33320841) | Suppressive neutrophils require PIM1 for metabolic fitness and survival during chronic viral infection. Cell reports 2021 (PMID 34038722) | Expansion of CD10 neg neutrophils and CD14 + HLA-DR neg/low monocytes driving proinflammatory responses in patients with acute myocardial infarction. eLife 2021 (PMID 34289931)
Tissue: Blood
Condition: normal

Marker genes (9):
- Ptprc (protein tyrosine phosphatase receptor type C): experiment (PMID 34289931)
- Ly6g (lymphocyte antigen 6 family member G): experiment (PMID 34289931)
- Cebpe (CCAAT/enhancer binding protein epsilon): experiment (PMID 33320841)
- Prtn3 (proteinase 3): reported as PR3; experiment (PMID 21120490)
- S100a8 (S100 calcium binding protein A8 (calgranulin A)): experiment (PMID 34038722)
- Itgam (integrin alpha M): experiment (PMID 31829999, 34289931)
- Gsr (glutathione reductase): reported as Gr-1; experiment (PMID 18438914, 31829999)
- Ngp (neutrophilic granule protein): experiment (PMID 34038722)
- S100a9 (S100 calcium binding protein A9 (calgranulin B)): experiment (PMID 34038722)
